PKNOX2 (PBX/knotted 1 homeobox 2)
Homo sapiens, ChEA3 tissue library, adipose

Content: genes co-expressed with the factor in samples of this tissue

Co-expressed genes (300):
NPM1P36, RP1-95L4.2, RP11-1012A1.10, RP11-256K9.1, OR51B2, PDCL3P1, SNX18P5, BNIP3P38, RP11-344G13.2, MTCO2P19, MEIS2, CTD-2272D18.2, RP11-635N19.2, GNRH2, UPK3BP1, RP11-295P22.4, RP11-641C17.3, RPL27P12, RP11-1281K21.9, NDUFB4P9, RP11-94P14.1, RPL7L1P10, CTD-2313N18.8, CTD-2085J24.5, RP4-796I17.5,
ATP6V0E1P3, CYCSP40, RP5-1065J22.2, RP11-139E19.2, LAMTOR3P2, RP11-443B9.1, RP11-144O23.22, CTC-507E2.2, RP11-641C17.4, RP11-87N3.6, RP11-613C6.4, CD300LD, RP11-2J18.1, RPL21P50, ELK2BP, CYCSP26, NPY6RP, RP11-665C16.1, CTB-51E13.1, RP11-158I9.1, MTND2P14, CEACAMP2, AC140725.7, RPL10AP1, PIRT,
NACAP8, CFAP276, RPL12P20, AC159540.14, RPL21P54, RBMY2WP, RP11-434C1.4, RP11-753G20.2, NECTIN4-AS1, OR51I1, AC016831.3, HINT2P1, RP11-124L9.6, CD24P4, SULT1C5P, SIX6, CTD-2384B9.1, ANKRD30BL, RP11-187E13.3, OR51B3P, GARS1P1, PPP1R10P1, MTCYBP32, SNRPGP5, GAPDHP42,
RP3-492P14.2, RP11-82O19.2, AL031601.4, RP11-90P5.1, RP4-620E11.4, GLRA1, CRIPTOP6, CDHR5, RP11-445P17.6, RPL7L1P9, AF213884.1, HSBP1P1, SFTPA1, GS1-531I17.2, AC024067.1, ARHGEF33, SLC2A3P2, SLC68A2P, AC004980.9, RP11-757H14.2, RP11-723C11.2, NDUFS5P1, PPP1R26P1, RP11-241J12.1, KCNRG,
SF3A3P1, CDCA4P2, GMCL1P2, MTCO2P29, RP11-211A18.1, RP11-183E9.2, HLA-DPA2, RP11-132G19.3, RP11-793H13.12, ZMYND19P1, ELOA3DP, BRCC3P1, NDUFB4P2, ZNF317P1, METTL25, RP11-18M17.1, TPT1P5, MRPL42P2, CEACAMP1, RORB, MTCYBP2, CEACAMP7, AC083822.2, RP11-576C12.1, PCDHB19P,
CEACAMP5, RP11-1252D15.1, RP11-780M14.1, TAF9BP1, AL590762.10, RP1-125I3.4, RP11-108K3.5, RP11-12A20.6, DPRXP3, MTHFD2P6, RP11-214J9.1, CTD-2540L5.9, KLKP1, CTD-2314B22.2, RP11-56B16.1, CH17-248H7.3, YBX1P3, AC005730.2, PRB2, BEAN1, RP11-419C19.1, AC006022.4, HMGB3P9, RBMY2FP, ALOX12P1,
AC010980.2, RP11-173A8.2, RP11-459D20.1, EIF1P1, RP11-447L10.1, RP1-272E8.1, RP11-31H5.1, TAS2R41, AC010904.1, RPS3AP32, CTA-298G8.2, MTND1P32, DDX3P2, ADAM20, RP4-700A9.1, OR51B8P, MRPS10P2, TRPS1, RPL23AP15, TVP23CP2, OPRM1, FABP5P15, AC007000.10, RP11-289A15.1, PDCL3P6,
IFNA4, AC093166.3, RP11-1174L13.2, SPATA31G1, RP11-428I12.1, RP11-321E8.8, ELMO2P1, GVQW1, RP11-73M18.11, MKRN5P, RP11-670E13.3, MTATP6P22, RP11-172C16.5, POLHP1, CCDC169, RP11-477E3.2, HSPE1P11, SERPINA10, RP11-15J10.8, KRT26, NME1P1, AC073069.2, RP11-359B20.1, AP000769.1, KNOP1P2,
TAS2R46, RP4-761I2.5, AC005488.11, DDTP1, NWD1, MYH16, ADGB, PSG6, RP11-511B23.4, RP11-602M11.4, AC013286.1, CTD-3145H4.1, RP11-152F13.13, ZNF101P2, RALGAPA1P1, NDUFA8P1, RP1-161N10.1, GXYLT1P5, RP11-175G14.2, RP11-269G24.8, FRG2C, RP11-49K24.9, TRAJ38, SAMD11P1, RP11-449L13.2,
KIF1B, FOXD4L4, RP11-539G18.1, LTV1P1, RP11-812D23.1, TBL1Y, RPL31P20, CTD-2165H16.3, RP11-562A8.1, CLEC4C, NOTCH2NLA, HMGB3P14, ERVW-1, SPTBN1, CEACAMP10, MAK, RP11-147L13.7, OR6M1, PTTG3P, RP11-30H9.1, IQCF3, AOPEP, SLC38A9, RP11-462B18.1, RP3-408N23.4,
SYCP1, RP11-713H12.1, SZT2, DDX3P1, RP11-106E7.1, RP11-225B17.1, UGT1A1, RP11-646I6.3, AC007389.2, AC013439.4, CH17-472G23.4, ESR2, DTX2, CSMD3, PSG11, SH2D6, GCSAML, RP11-829H16.5, RP11-474D14.2, RP11-15E1.6, AC019070.1, RP3-472M2.2, BAAT, SNX18P25, ZFHX3,
RP11-474L11.5, CTB-179I1.3, SPDYE8, ESRRG, CFAP53P1, SMG1P3, GS1-259H13.7, RP13-926M18.1, OR6W1P, LECT2, RP11-330C7.3, AC016549.1, TACR2, RP11-72B4.2, OR2L1P, RPL36AP33, NMTRQ-TTG12-1, EPPIN, MRGPRD, PCNPP1, PCDHB13, C14orf39, RPL6P8, ENO1P3, OR5C1
